Organism: Xenopus laevis
Source: Alliance of Genome Resources disease annotations
Evidence codes: IEA electronic annotation

Associated genes (4):
- gdf5.L (growth differentiation factor 5 L homeolog): implicated via orthology, IEA based on GDF5 (Hsa)
- gdf5.S (growth differentiation factor 5 S homeolog): implicated via orthology, IEA based on GDF5 (Hsa)
- nog.L (noggin L homeolog): implicated via orthology, IEA based on NOG (Hsa)
- nog.S (noggin S homeolog): implicated via orthology, IEA based on NOG (Hsa)

Disease: multiple synostoses syndrome 1
A multiple synostoses syndrome is characterized by multiple joint fusions, usually commencing in the hands, conductive deafness, and characteristic facial features, including a broad, tubular-shaped nose and a thin upper vermilion and that has material basis in heterozygous mutation in the NOG gene on chromosome 17q22.
Identifier: DOID:0081317
Synonyms: DEAFNESS-SYMPHALANGISM SYNDROME OF HERRMANN; FACIOAUDIOSYMPHALANGISM SYNDROME; SYMPHALANGISM-BRACHYDACTYLY SYNDROME; SYNOSTOSES, MULTIPLE, WITH BRACHYDACTYLY; SYNS1; WL SYNDROME
Parent terms: is a brachydactyly; is a multiple synostoses syndrome; is a Distal Symphalangism; is a Deafness
